Phenotype: abnormal stress response
Species: Drosophila melanogaster
Database: FlyBase phenotype annotations (phenotypic class, or the anatomical structure affected)
Description: Phenotype that is any abnormality in response to stress (GO:0006950). 'response to stress' is defined as: 'Any process that results in a change in state or activity of a cell or an organism (in terms of movement, secretion, enzyme production, gene expression, etc.) as a result of a disturbance in organismal or cellular homeostasis, usually, but not necessarily, exogenous (e.g. temperature, humidity, ionizing radiation).'
Identifier: FBcv:0000408
Synonyms: stress response defective
Parent terms: is a phenotype
Child terms with annotated genes: abnormal pain response (26); abnormal osmotic stress response (12); abnormal heat stress response (64); abnormal DNA repair (54); abnormal wound healing (49); abnormal cold stress response (14); abnormal starvation stress response (174); abnormal oxidative stress response (90)
Aspect: phenotypic class
Further genes annotated only to more specific terms: 355

Genes whose perturbation gives this phenotype (195):
- ine: ine<2> PMID:25613130; ine<3> PMID:25613130
- BG02257: BG02257<BG02257> PMID:15126400
- emc: emc<BG00986> PMID:15126400
- ReepA (Receptor expression enhancing protein A): ReepA<Δ275> PMID:25096240; ReepA<Δ258> PMID:25096240
- BG00977: BG00977<BG00977> PMID:15126400
- TrpA1: TrpA1<KO> (third instar larval stage) PMID:31735672; TrpA1<E-KI> (third instar larval stage) PMID:31735672; TrpA1<D-KI> (third instar larval stage) PMID:31735672; 1 more
- chrb (charybde): chrb<180> (recessive) PMID:15545626
- Treh: Treh<cs1> (larval stage, recessive) PMID:27469628; Treh<s1> (larval stage) PMID:27469628
- BG01613: BG01613<BG01613> PMID:15126400
- JJF024: JJF024<JJF024> PMID:15126400
- Mtk: Mtk<R1> (adult stage) PMID:32631949
- JJF106: JJF106<JJF106> PMID:15126400
- BG01020: BG01020<BG01020> PMID:15126400
- mt:ND2: mt:ND2<del1> PMID:25085991
- BG01891: BG01891<BG01891> PMID:15126400
- Desat1: Desat1<119A> (recessive, somatic clone) PMID:19587536; Desat1<11A> (recessive, somatic clone) PMID:19587536
- BG01047: BG01047<BG01047> PMID:15126400
- CG7857: Otud6<C183A> (adult stage) PMID:39127721; Otud6<C183R> (adult stage) PMID:39127721
- JJF171: JJF171<JJF171> PMID:15126400
- Sod2: Sod2<n283> (dominant) PMID:14704205
- chico: chico<1> PMID:19412543
- Bmcp: Bmcp<BG02446> PMID:16387864
- hep: hep<1> PMID:19390610; hep<r75> (adult stage) PMID:33296670
- CG3638: Motor<BG00376> PMID:15126400
- JJF064: JJF064<JJF064> PMID:15126400
- AkhR: AkhR<null> PMID:18805809; AkhR<EY11371> PMID:18805809; AkhR<1> PMID:21035762
- BG01485: BG01485<BG01485> PMID:15126400
- BG00372: BG00372<BG00372> PMID:15126400
- CenG1A: CenG1A<Δ9> (larval stage) PMID:37470098; CenG1A<Δ9> (adult stage) PMID:37470098
- BG01799: BG01799<BG01799> PMID:15126400
- hpo (hippo): hpo<42-47> (somatic clone) PMID:16860746
- emb (embargoed): emb<3> (embryonic stage) PMID:19587118
- Lsd-1: Lsd1<1> PMID:21035762
- Adar (Adenosine deaminase acting on RNA): Adar<P> (recessive) PMID:11254668
- BG01656: BG01656<BG01656> PMID:15126400
- JJF077: JJF077<JJF077> PMID:15126400
- mbf1: mbf1<2> PMID:15306851
- bmm: bmm<1> PMID:21035762
- JJF015: JJF015<JJF015> PMID:15126400
- Mrp4: Mrp4<EP3177> (recessive) PMID:17284667
- JJF028: JJF028<JJF028> PMID:15126400
- ppk: ppk<Δ16> (larval stage) PMID:36319833
- tim: tim<01> (larval stage) PMID:19285485
- ap: ap<56f> (female) PMID:12864915
- mir-34: mir-34<null> (adult stage, semidominant) PMID:41381577
- Lk: Lk<GAL4::VP16> (adult stage, dominant) PMID:30457986
- foxo: foxo<25> PMID:12908874
- homer: homer<R102> PMID:17460067
- cac: cac<K> (adult stage, somatic clone) PMID:33296670; cac<F> (adult stage, somatic clone) PMID:33296670
- JJF175: JJF175<JJF175> PMID:15126400
- dj-1beta: dj-1β<A286> PMID:17651920
- Col4a1: Col4a1<k00405> (adult stage) PMID:28753614
- BG02330: BG02330<BG02330> PMID:15126400
- gpp: gpp<1A> (adult stage) PMID:19348653
- Mt2: Mt2<GS12412> PMID:15533947
- ttk: ttk<BG01491> PMID:15126400
- JJF004: JJF004<JJF004> PMID:15126400
- sun: sun<2> PMID:15133470
- Fhos (Formin homology 2 domain containing): Fhos<BG01659> PMID:15126400
- drpr: drpr<indel> (larval stage) PMID:35058357; drpr<Δ5> (adult stage, somatic clone) PMID:33296670
- Nox: Nox<MI15634> (adult stage) PMID:28753614
- nrv3 (nervana 3): nrv3<15> PMID:24003166
- BG01575: BG01575<BG01575> PMID:15126400
- IKKbeta: IKKβ<1> PMID:24993778
- hiw: hiw<ΔN> (adult stage, somatic clone) PMID:33296670
- wts: wts<x1> (somatic clone) PMID:16860746
- Slob: Slob<mut-K162> (recessive) PMID:19846720; Slob<mut-IP1> (recessive) PMID:19846720
- BG01130: BG01130<BG01130> PMID:15126400
- BG00158: BG00158<BG00158> PMID:15126400
- Mekk1: Mekk1<Ur36> PMID:16611243; Mekk1<Ur36> (recessive) PMID:15514678
- BG02131: BG02131<BG02131> PMID:15126400
- JJF095: JJF095<JJF095> PMID:15126400
- BG01095: BG01095<BG01095> PMID:15126400
- BG01257: BG01257<BG01257> PMID:15126400
- mbl: mbl<BG01127> PMID:15126400
- sbb: sbb<BG01484> PMID:15126400
- ppk30: ppk30<MI10852> (larval stage) PMID:36319833
- Bsg: Bsg<BG02539> PMID:15126400
- BG02058: BG02058<BG02058> PMID:15126400
- NLaz: NLaz<NW5> PMID:19390610
- Prx5: Prx5<EY02106> PMID:19128239; Prx5<EY02106> PMID:20869434
- Dif: Dif<1> PMID:15878994
- JJF174: JJF174<JJF174> PMID:15126400
- AttD: AttD<SK1> (adult stage) PMID:32631949
- ppk26: ppk26<Δ11> (larval stage) PMID:36319833
- mt:ATPase6: mt:ATPase6<1>
- JJF177: JJF177<JJF177> PMID:15126400
- BG01954: BG01954<BG01954> PMID:15126400
- BG01515: BG01515<BG01515> PMID:15126400
- JJF164: JJF164<JJF164> PMID:15126400
- Atf-2: Atf-2<+t13.6> PMID:17314398
- BG00488: BG00488<BG00488> PMID:15126400
- eas: eas<2> PMID:25151265
- BG01526: BG01526<BG01526> PMID:15126400
- BG01228: BG01228<BG01228> PMID:15126400
- BG00378: BG00378<BG00378> PMID:15126400
- BG01367: BG01367<BG01367> PMID:15126400
- Tps1: Tps1<k08903> (larval stage, recessive) PMID:27469628
- mol: mol<e02670> (adult stage) PMID:28753614
- Tl: Tl<10b> PMID:15878994
- GLaz: GLaz<Δ2> PMID:16581513
- JJF144: JJF144<JJF144> PMID:15126400
- ppk19: ppk19<MI02888> (larval stage) PMID:36319833
- BG00829: BG00829<BG00829> PMID:15126400
- Hsf: Hsf<1> (dominant) PMID:17040902
- BG02201: BG02201<BG02201> PMID:15126400
- JJF170: JJF170<JJF170> PMID:15126400
- sima: sima<KG07607> PMID:16179946; sima<KG07607> PMID:24993778; sima<KG07607> (adult stage, dominant) PMID:30670478
- BG01664: BG01664<BG01664> PMID:15126400
- Cat: Cat<UAS.cAa> PMID:19345730
- mth: mth<1> PMID:15229323
- sav: sav<3> (somatic clone) PMID:16860746
- Mkk4: Mkk4<e01485> (adult stage) PMID:33296670
- Mer: Mer<BG01543> PMID:15126400
- BG01572: BG01572<BG01572> PMID:15126400
- Crtc: Crtc<25-3> PMID:18460334; Crtc<A4-32> PMID:18460334; Crtc<25-3> (adult stage) PMID:39093699
- whd: whd<9> PMID:18521119; whd<5> PMID:18521119; whd<8> PMID:18521119; 3 more
- Lkr (Leucokinin receptor): Lkr<GAL4::VP16> (adult stage, dominant) PMID:30457986
- BG02100: BG02100<BG02100> PMID:15126400
- Manf: Manf<Δ112> PMID:27365452; Manf<Δ96> PMID:27365452
- p38a: p38a<1> (recessive) PMID:15514678
- cert: cert<1> PMID:17592126
- ref(2)P: ref(2)P<od3> PMID:24157867; ref(2)P<od2> PMID:24157867
- Atg18a (Autophagy-related 18a): Atg18a<KG03090> (larval stage, recessive) PMID:19587536
- vkg (viking): vkg<k00236> (adult stage) PMID:28753614
- BG00459: BG00459<BG00459> PMID:15126400
- adp: adp<60> (adult stage) PMID:12717455
- Ets21C: Ets21C<f03639> (adult stage) PMID:28753614
- qless: qless<264> (larval stage, somatic clone) PMID:20889762
- sd: sd<BG02605> PMID:15126400
- mtd: mtd<f06038> PMID:22427641; mtd<KG02600> PMID:22427641; mtd<EP18> PMID:22427641; 3 more
- AttC: AttC<MB05438> (adult stage, nutrition conditional) PMID:32631949
- BG01128: BG01128<BG01128> PMID:15126400
- Sarm: Sarm<896> (adult stage, somatic clone) PMID:33296670; Sarm<E1170A> (adult stage, somatic clone) PMID:33296670
- Tpi (Triose phosphate isomerase): Tpi<sgk-1> PMID:23641070
- c(3)G: c(3)G<68> PMID:15467361
- Alp4: Alp4<07028> (adult stage) PMID:28753614
- puml: puml<1> (adult stage) PMID:31164391
- BG02063: BG02063<BG02063> PMID:15126400
- BG01353: BG01353<BG01353> PMID:15126400
- BG01950: BG01950<BG01950> PMID:15126400
- fru: fru<3> (adult stage) PMID:28753614
- Mesh1: Mesh1<5A3> PMID:20818390
- JJF230: JJF230<JJF230> PMID:15126400
- Src42A: Src42A<k10108> (adult stage) PMID:24788409
- JJF014: JJF014<JJF014> PMID:15126400
- Thor: Thor<06270> (adult stage) PMID:28753614; Thor<k13517> PMID:19804760; Thor<Δ1034-2617> PMID:16055649
- SdhB: SdhB<EY12081> PMID:17056719
- JJF178: JJF178<JJF178> PMID:15126400
- Dcr-2: Dcr-2<R416X> (recessive) PMID:23255357
- JJF157: JJF157<JJF157> PMID:15126400
- CYLD: CYLD<f00814> PMID:24993778
- JJF137: JJF137<JJF137> PMID:15126400
- InR: InR<93Dj-1> PMID:19412543; InR<E19> PMID:19412543
- ssp2: ssp2<BG01472> PMID:15126400
- Ask1: Ask1<MI02915> (adult stage) PMID:33296670
- Gyc89Da: Gyc89Da<e01821> (third instar larval stage) PMID:20592263
- BG01856: BG01856<BG01856> PMID:15126400
- Gyc88E (Guanylyl cyclase at 88E): Gyc88E<V474M> (third instar larval stage) PMID:20592263; Gyc88E<S451F> (third instar larval stage) PMID:20592263
- JJF237: JJF237<JJF237> PMID:15126400
- puc: puc<E69> (dominant) PMID:14602080
- ninaE: ninaE<P37H> PMID:16049034
- BG01046: BG01046<BG01046> PMID:15126400
- slpr: slpr<BS06> (adult stage) PMID:33296670
- Trap1: Trap1<Δ4> (adult stage, semidominant) PMID:34769067
- p1130: p1130<EP1130> PMID:19302370
- BG01428: BG01428<BG01428> PMID:15126400
- JJF007: JJF007<JJF007> PMID:15126400
- BG00489: BG00489<BG00489> PMID:15126400
- JJF008: JJF008<JJF008> PMID:15126400
- lic: lic<G0252> (adult stage) PMID:33296670
- htl: htl<AB42> (adult stage) PMID:28753614
- spas: spas<5.75> PMID:22915107
- JJF025: JJF025<JJF025> PMID:15126400
- BG01296: BG01296<BG01296> PMID:15126400
- boss: boss<1> PMID:18832180
- Gyc89Db: Gyc89Db<MB03197> (third instar larval stage) PMID:20592263
- JJF136: JJF136<JJF136> PMID:15126400
- Arc1: Arc1<esm18> PMID:17707655
- BG00080: BG00080<BG00080> PMID:15126400
- robo1: robo1<BG01092> PMID:15126400
- per: per<01> (recessive) PMID:20157575; per<01> (recessive) PMID:18627767
- mir-bft: mir-bft<Δ263a> (adult stage) PMID:28017617
- clt: clt<BG01339> PMID:15126400
- Mnn1 (Menin 1): Mnn1<e30> PMID:16260610; Mnn1<e173> PMID:16260610
- CG13377: CG13377<BG01596> PMID:15126400
- Trxr1: Trxr1<+t10> PMID:10506576
- Uhg4: Uhg4<208-ΔG> PMID:36451091; Uhg4<208-ΔA> PMID:36451091; Uhg4<208-ΔF> PMID:36451091
- BG01740: BG01740<BG01740> PMID:15126400
- Lk6: Lk6<15> PMID:15649360
- AMPKalpha (AMP-activated protein kinase alpha subunit): AMPKα<D39> (dominant)
- BG01862: BG01862<BG01862> PMID:15126400
- bero: bero<MI03849> (adult stage) PMID:28753614
- BG01564: BG01564<BG01564> PMID:15126400
- hys: hys<1> PMID:15229323
